# essential hypertension

Organism: Homo sapiens
Source: Rat Genome Database disease ontology annotations
Evidence codes: EXP inferred from experiment; IAGP association of genotype and phenotype; IDA direct assay; IEP expression pattern; IGI genetic interaction; IMP mutant phenotype; ISO sequence orthology; ISS sequence or structural similarity

A hypertension with no known cause. It is the most common type of hypertension.

Genes annotated directly (49):
- GRK4 (G protein-coupled receptor kinase 4): susceptibility, IAGP PMID:15097232
- GATA5 (GATA binding protein 5): ISO PMID:26617239; ISS from MouseDO
- RARRES2 (retinoic acid receptor responder 2): IEP PMID:24047472
- PTPN1 (protein tyrosine phosphatase non-receptor type 1): susceptibility, IAGP PMID:20101100
- TLR4 (toll like receptor 4): EXP from CTD PMID:34453990
- HMGB1 (high mobility group box 1): EXP from CTD PMID:34453990
- TLR2 (toll like receptor 2): EXP from CTD PMID:34453990
- NPPB (natriuretic peptide B): IEP PMID:9350073
- CALY (calcyon neuron specific vesicular protein): EXP from CTD PMID:30753204
- HCAR3 (hydroxycarboxylic acid receptor 3): EXP from CTD PMID:34453990
- AGTR1 (angiotensin II receptor type 1): EXP from CTD; IAGP from OMIM; IAGP from ClinVar PMID:16116425; 1 more | treatment, IMP PMID:18604484
- UMOD (uromodulin): IAGP from ClinVar
- AIF1 (allograft inflammatory factor 1): EXP from CTD PMID:34453990
- TNF (tumor necrosis factor): EXP from CTD PMID:34453990
- RBP4 (retinol binding protein 4): IEP PMID:31865725 | disease progression, IEP PMID:19556974
- FTO (FTO alpha-ketoglutarate dependent dioxygenase): IGI PMID:23691120
- ECE1 (endothelin converting enzyme 1): EXP from CTD; IAGP from ClinVar; IAGP from OMIM; 1 more
- CYBA (cytochrome b-245 alpha chain): EXP from CTD PMID:34453990
- FFAR2 (free fatty acid receptor 2): EXP from CTD PMID:34453990
- NPR2 (natriuretic peptide receptor 2): IAGP PMID:10082481
- REN (renin): IDA PMID:1152295
- OCLN (occludin): EXP from CTD PMID:34453990
- PTGIS (prostaglandin I2 synthase): EXP from CTD; IAGP from ClinVar; IAGP from OMIM; 1 more
- HSD11B1 (hydroxysteroid 11-beta dehydrogenase 1): susceptibility, IAGP PMID:26671915
- ATP5PF (ATP synthase peripheral stalk subunit F6): IEP PMID:14654753
- PHACTR1 (phosphatase and actin regulator 1): susceptibility, IAGP PMID:34758666
- IL1B (interleukin 1 beta): EXP from CTD PMID:34453990
- CYP3A5 (cytochrome P450 family 3 subfamily A member 5): EXP from CTD | susceptibility, IAGP from OMIM
- CYBB (cytochrome b-245 beta chain): EXP from CTD PMID:34453990
- RNLS (renalase, FAD dependent amine oxidase): IAGP PMID:17216203
- MIR126 (microRNA 126): IEP PMID:24794206
- TJP1 (tight junction protein 1): EXP from CTD PMID:34453990
- LCN2 (lipocalin 2): IEP PMID:22923545
- NOS3 (nitric oxide synthase 3): IAGP PMID:11394896; IAGP from ClinVar PMID:25741868; IAGP PMID:9084930; 1 more
- ELN (elastin): ISS from MouseDO
- ATP2A2 (ATPase sarcoplasmic/endoplasmic reticulum Ca2+ transporting 2): susceptibility, IAGP PMID:20687374
- TH (tyrosine hydroxylase): EXP from CTD PMID:34453990
- FGFR2 (fibroblast growth factor receptor 2): sexual dimorphism, ISO PMID:31626954
- ATP1B1 (ATPase Na+/K+ transporting subunit beta 1): EXP from CTD; IAGP from OMIM
- NOS2 (nitric oxide synthase 2): IAGP PMID:11702222
- AGT (angiotensinogen): IAGP from ClinVar; IAGP from ClinVar PMID:24452034; IAGP from ClinVar PMID:25741868; 1 more
- HAVCR1 (hepatitis A virus cellular receptor 1): IEP PMID:22923545
- CAT (catalase): IAGP PMID:15735318
- ADD1 (adducin 1): EXP from CTD; IAGP from OMIM; IAGP from ClinVar PMID:10523341
- GNB3 (G protein subunit beta 3): EXP from CTD; IGI PMID:23691120 | susceptibility, IAGP from OMIM
- NCF1 (neutrophil cytosolic factor 1): EXP from CTD PMID:34453990
- RGS5 (regulator of G protein signaling 5): EXP from CTD; IAGP from OMIM
- FFAR3 (free fatty acid receptor 3): EXP from CTD PMID:34453990
- SLC12A3 (solute carrier family 12 member 3): IAGP PMID:15480096 | severity, IAGP PMID:15824464

Shown not to apply (1):
- ACSM3 (acyl-CoA synthetase medium chain family member 3): no association, IAGP PMID:11592044

Identifier: DOID:10825
Synonyms: EHT; idiopathic hypertension; primary hypertension
Parent terms: is a hypertension
